Organism: Rattus norvegicus
Source: Rat Genome Database disease ontology annotations
Evidence codes: ISO sequence orthology

Genes annotated directly (4):
- Atpaf2 (ATP synthase mitochondrial F1 complex assembly factor 2): ISO from ClinVar
- Myh7 (myosin heavy chain 7): ISO from ClinVar PMID:11861410
- Naa15 (N(alpha)-acetyltransferase 15, NatA auxiliary subunit): ISO from ClinVar
- Tbx2 (T-box transcription factor 2): susceptibility, ISO PMID:30262811

Disease: Left Ventricular Outflow Obstruction
Occlusion of the outflow tract in the LEFT VENTRICLE of the heart.
Identifier: DOID:9007373
Synonyms: Dynamic Left Ventricular Outflow Tract Obstruction; Dynamic LVOT Obstruction; Left Ventricular Outflow Tract Obstruction; LVOT Obstruction
Parent terms: is a Ventricular Outflow Obstruction
